regulation of post-transcriptional gene silencing
Canis lupus familiaris, Gene Ontology annotations

Any process that modulates the frequency, rate or extent of the inactivation of gene expression by a posttranscriptional mechanism.

Identifier: GO:0060147
Synonyms: regulation of posttranscriptional gene silencing
Parent terms: is a regulation of gene expression
Regulates: regulates post-transcriptional gene silencing
Child terms with annotated genes: positive regulation of post-transcriptional gene silencing (7); negative regulation of post-transcriptional gene silencing (6); regulation of post-transcriptional gene silencing by regulatory ncRNA (16)
Aspect: biological process
Evidence codes: IEA electronic annotation

Genes annotated directly (1):
- FOCAD (focadhesin): involved in, IEA

Further genes annotated to more specific terms (16):
- ZFP36 (ZFP36 ring finger protein)
- DND1 (DND microRNA-mediated repression inhibitor 1)
- PUM2 (pumilio RNA binding family member 2)
- MAEL (maelstrom spermatogenic transposon silencer)
- LIN28B (lin-28 homolog B)
- ZC3H10 (zinc finger CCCH-type containing 10)
- TIAL1 (TIA1 cytotoxic granule associated RNA binding protein like 1)
- TGFB1 (transforming growth factor beta 1)
- STAT3 (signal transducer and activator of transcription 3)
- ELOB (elongin B)
- TENT2 (terminal nucleotidyltransferase 2)
- TRUB1 (TruB pseudouridine synthase family member 1)
- LOC119876038 (protein lin-28 homolog A)
- BCDIN3D (BCDIN3 domain containing RNA methyltransferase)
- DGCR8 (DGCR8 microprocessor complex subunit)
- BMP4 (bone morphogenetic protein 4)
